Organism: Caenorhabditis elegans
Source: WormCat

Genes (2):
Y47D3A.21, mrpl-58

Category: Ribosome: elongation
